# Norovirus Hu/GII.4/NIHIC18.1/2012/USA capsid protein VP1 (gene: VP1)

Organism: Homo sapiens
Source: Enrichr library Virus-Host PPI P-HIPSTer 2020
Set type: human proteins that interact, or are predicted to interact, with a virus or viral protein
Resource: http://phipster.org/

Genes (55):
AP2A1, APP, ARHGEF4, ATM, B2M, BAG3, BRCA1, CD8A, CDK2, CTNNB1, EGFR, ENO1, EP300, ERBB2, ERBB3, EZR, FLNA, FN1, GRB2, GRK2, HLA-A, IGSF8, ITGA4, KIR3DS1, LGALS1,
LILRB1, LILRB2, MSN, NFKB1, NPM1, PFAS, PIK3R1, PSMB6, RELA, SFN, SQSTM1, SRC, STAT1, STAT3, SUMO1, SUMO2, TARS1, TERF1, TERF2, THBS1, TRIM21, UBC, UBD, VCAM1, YWHAB,
YWHAE, YWHAG, YWHAH, YWHAQ, YWHAZ
